Organism: Mus musculus
Source: miEAA, GO Annotations indirect mature

microRNAs (96):
- mmu-let-7g-5p
- mmu-miR-106a-5p
- mmu-miR-329-3p
- mmu-let-7c-5p
- mmu-miR-24-3p
- mmu-let-7f-5p
- mmu-miR-455-5p
- mmu-miR-1195
- mmu-miR-759
- mmu-miR-17-5p
- mmu-miR-3473d
- mmu-miR-1192
- mmu-miR-291b-5p
- mmu-miR-466c-3p
- mmu-miR-672-5p
- mmu-miR-466o-3p
- mmu-miR-466i-3p
- mmu-miR-297a-5p
- mmu-miR-301b-3p
- mmu-miR-383-5p
- mmu-miR-876-5p
- mmu-miR-200a-3p
- mmu-miR-155-5p
- mmu-miR-668-3p
- mmu-miR-101b-3p
- mmu-miR-362-5p
- mmu-miR-466p-3p
- mmu-miR-3473b
- mmu-miR-541-5p
- mmu-miR-362-3p
- mmu-miR-5119
- mmu-miR-3089-5p
- mmu-miR-677-5p
- mmu-miR-3082-5p
- mmu-miR-674-5p
- mmu-miR-1b-5p
- mmu-miR-1a-3p
- mmu-miR-141-3p
- mmu-miR-3085-3p
- mmu-miR-26a-5p
- mmu-miR-1955-3p
- mmu-miR-20b-5p
- mmu-miR-471-3p
- mmu-miR-488-3p
- mmu-miR-590-3p
- mmu-miR-30e-5p
- mmu-miR-532-3p
- mmu-miR-290a-5p
- mmu-miR-202-3p
- mmu-miR-340-5p
- mmu-miR-20a-5p
- mmu-miR-139-5p
- mmu-let-7a-5p
- mmu-miR-5135
- mmu-miR-370-3p
- mmu-miR-223-3p
- mmu-miR-98-5p
- mmu-miR-758-3p
- mmu-miR-1199-5p
- mmu-miR-466m-3p
- mmu-miR-3083-5p
- mmu-miR-717
- mmu-miR-101a-3p
- mmu-miR-292a-5p
- mmu-miR-93-5p
- mmu-let-7i-5p
- mmu-miR-149-5p
- mmu-miR-615-5p
- mmu-miR-382-5p
- mmu-miR-125b-5p
- mmu-miR-350-3p
- mmu-miR-495-3p
- mmu-miR-324-3p
- mmu-miR-344d-3p
- mmu-let-7d-5p
- mmu-miR-466f-3p
- mmu-miR-3074-5p
- mmu-miR-7b-5p
- mmu-miR-3064-5p
- mmu-miR-344e-3p
- mmu-miR-1264-3p
- mmu-miR-291a-5p
- mmu-miR-410-3p
- mmu-miR-1894-5p
- mmu-let-7e-5p
- mmu-miR-695
- mmu-miR-1198-5p
- mmu-miR-15a-5p
- mmu-let-7b-5p
- mmu-miR-544-5p
- mmu-miR-106b-5p
- mmu-miR-466b-3p
- mmu-miR-9-5p
- mmu-miR-412-5p
- mmu-miR-3065-5p
- mmu-miR-1961

microRNA set: polysome (GO:0005844)
